Organism: Xenopus laevis
Source: Gene Ontology annotations
Aspect: cellular component
Further genes annotated only to more specific terms: 15883
Evidence codes: ND no data

Genes annotated directly: is active in, ND (5):
lmo3.S, ndrg2.S, ndrg3.S, ndrg4.L, ndrg4.S

GO term: cellular_component
A location, relative to cellular compartments and structures, occupied by a macromolecular machine. There are three types of cellular components described in the gene ontology: (1) the cellular anatomical entity where a gene product carries out a molecular function (e.g., plasma membrane, cytoskeleton) or membrane-enclosed compartments (e.g., mitochondrion); (2) virion components, where viral proteins act, and (3) the stable macromolecular complexes of which gene product are parts (e.g., the clathrin complex).
Identifier: GO:0005575
Synonyms: cell or subcellular entity; cellular component
Child terms with annotated genes: protein-containing complex (2269); cellular anatomical structure (15818)
